microRNA set: GO0005254 chloride channel activity
Species: Mus musculus
Database: miEAA, miRWalk GO mature

microRNAs (22):
mmu-miR-758-3p mmu-miR-24-3p mmu-miR-34b-5p mmu-miR-17-5p mmu-miR-9-5p mmu-miR-297a-5p mmu-miR-301b-3p mmu-miR-324-3p mmu-miR-425-5p mmu-miR-26a-5p mmu-miR-15a-5p mmu-miR-190a-5p mmu-miR-30e-5p mmu-miR-541-5p mmu-miR-149-5p mmu-let-7b-5p mmu-miR-223-3p mmu-miR-136-5p mmu-miR-340-5p mmu-miR-181a-5p mmu-miR-19b-3p mmu-miR-7b-5p
